DGKI (Homo sapiens): relations recorded in curated interaction databases

DGKI interacts with AP2M1 (BioGRID) [PMID 26344197]; E2F1 (BIND) [PMID 12629508]; EGLN3 (IntAct) [PMID 17986458]; H1-1 (IntAct/BioGRID) [PMID 30021884]; PHB2 (IntAct/BioGRID) [PMID 30021884]; PRNP (BioGRID) [PMID 36543142]; RAP1A (BioGRID) [PMID 15894621]; RASGRP3 (BioGRID) [PMID 15894621]; VHL (IntAct/BioGRID) [PMID 17986458].